Set: regulation of bone resorption
Species: Homo sapiens
Database: Harmonizome dataset GO Biological Process Annotations 2023
Description: Any process that modulates the frequency, rate or extent of bone tissue loss (resorption). (Gene Ontology, GO_0045124)
Link: http://amigo.geneontology.org/amigo/term/GO_0045124
Set type: biological process
Association: gene-biological process associations from curated gene annotations
Measurement: association by literature curation

Genes (29):
- PLEKHM1 (pleckstrin homology and RUN domain containing M1)
- INPP5D (inositol polyphosphate-5-phosphatase D)
- SLC4A2 (solute carrier family 4 member 2)
- NF1 (neurofibromin 1)
- DEF8 (differentially expressed in FDCP 8 homolog)
- PRKCA (protein kinase C alpha)
- TNFRSF11A (TNF receptor superfamily member 11a)
- SIGLEC15 (sialic acid binding Ig like lectin 15)
- MC4R (melanocortin 4 receptor)
- SYK (spleen associated tyrosine kinase)
- TMEM64 (transmembrane protein 64)
- GPR137B (G protein-coupled receptor 137B)
- TMEM119 (transmembrane protein 119)
- CSF1R (colony stimulating factor 1 receptor)
- P2RX7 (purinergic receptor P2X 7)
- GPR137 (G protein-coupled receptor 137)
- TNFAIP3 (TNF alpha induced protein 3)
- DCSTAMP (dendrocyte expressed seven transmembrane protein)
- SRC (SRC proto-oncogene, non-receptor tyrosine kinase)
- IL6 (interleukin 6)
- CARTPT (CART prepropeptide)
- CALCA (calcitonin related polypeptide alpha)
- SPP1 (secreted phosphoprotein 1)
- S1PR1 (sphingosine-1-phosphate receptor 1)
- ADAM8 (ADAM metallopeptidase domain 8)
- BGLAP (bone gamma-carboxyglutamate protein)
- ITGB3 (integrin subunit beta 3)
- UBASH3B (ubiquitin associated and SH3 domain containing B)
- TNFSF11 (TNF superfamily member 11)
